# endochondral ossification

Organism: Danio rerio
Source: Gene Ontology annotations
Aspect: biological process
Evidence codes: IBA biological aspect of ancestor; IMP mutant phenotype

Replacement ossification wherein bone tissue replaces cartilage.

Genes annotated directly (4):
- ostn (osteocrin): acts upstream of or within, IMP PMID:27993976
- phospho1 (phosphoethanolamine/phosphocholine phosphatase 1): involved in, IBA
- wls (Wnt ligand secretion mediator): acts upstream of or within, IMP PMID:27908786
- wnt5b (wingless-type MMTV integration site family, member 5b): acts upstream of or within, IMP PMID:27908786

Identifier: GO:0001958
Parent terms: is a replacement ossification; part of endochondral bone morphogenesis
